Gene list: HMGB4
Species: Homo sapiens
Database: Enrichr library Enrichr Submissions TF-Gene Coocurrence
Set type: genes that most often occur with a transcription factor in gene lists submitted by users
Resource: http://amp.pharm.mssm.edu/Enrichr

Genes (299):
DNAJB8 CCN2 SLC10A2 PROX1 GSTA3 SPMAP2 NGF TENT5C SPAG17 PKHD1 SLC6A2 ACR PLPP3 BHLHE40 HEMGN FZD9 CLRN3 ADRA2A CLDN4 CFD HHAT EDN2 ALPL KDR THBS1
CD55 CD44 C1QTNF1 TSKS PTP4A3 NT5C1B MYF6 ADM CAPZA3 LGALS12 NCOA3 LHFPL3 MEIS2 FCER1A KHSRP DDR2 PGK2 CCN1 LMX1A CCL17 FAM3D C8B SELL GTPBP4 IER3
HAL HSD17B2 MATN1 DUSP29 LPAR1 TTC29 NAPSA GARIN4 GBX2 GC PAPOLB CRP KLHL10 MMP13 CXCL13 VSIG2 LAMC2 TRAF3 NPPC DMRTB1 DNASE2B HAO2 IGFBP3 TSSK2 ABCB1
ISL1 CPAMD8 ACTRT2 MBL2 ALLC SHISA2 CCDC70 EPHA2 POLR2D HMCN1 IFNG PTPRU CHD6 ARTN DKK1 COL22A1 CACNA1A GLI2 TINAGL1 ATF3 PMEL STAT4 TAC1 COLEC11 ANKRD1
FANCA PMFBP1 S100G ODF1 PKP1 NOBOX SLC38A4 IL5RA TRPM2 IER5 KCNMB3 ADIPOQ LIN28A SOAT2 CAMP NOS1 SPP1 IRS1 KLHDC7A JUN CPA4 ABCC2 MYO3B IGSF21 UBQLN3
DDX4 CXCR4 PROK2 LEP EGR1 NRG3 MELTF CDKN1A TNFSF4 PRG2 HSPA1L PLA2G4A FGG IL7 GREM2 GJB3 GTSF1L PROM1 HMGCS2 CXCL6 KLF4 ARHGEF10L PTGS2 ADAD1 COMP
NTF3 CD1D IFIT3 DMTF1 ART3 HECA CACNA1S IL12RB2 CYP26B1 GATA3 GRIK3 HCRTR1 DAB1 EGR2 PDE4DIP GADD45A BRINP3 TACSTD2 ABCA4 ESRRG CELSR1 LCN2 B3GALT2 AURKB MEIG1
C1QB WIF1 GK2 GJB5 IL6 GSG1 ASB17 COL11A1 CDKN3 TCP11 ADAM2 TNFSF11 SOX11 F3 C1QA C1QC MRTFA CEBPD MAEL FMO1 KIF26B ELAVL4 CHL1 EPHA3 RBP7
SLC22A2 DMRT1 SLC44A3 SELE SPATA19 DHX15 PADI3 OSER1 TULP2 EYA2 UBE2U ID3 SCN3A PADI4 GPR3 ACTA1 ASTN1 VCAM1 LYZL1 RGS18 PHOX2B PPARG CD200R1 IL1R2 UBE2T
CASQ2 HOOK2 MGP HORMAD1 FBF1 MYOM2 FGFR1 RPTN CXCL10 SLURP1 SFN SLC2A1 XCL1 PIWIL1 PCK1 S100A8 AKAP4 FMO4 CRISP2 LAMA1 CCL2 ADH7 LIPC KCNH1 LDHC
CD2 IRX1 CSF3R GFI1 ARC LHX8 TBX15 F13B PTPRC HLX PTGER3 HIVEP3 CR2 APOB MOCOS OPRD1 FGFBP1 SPRR3 HES5 MUSK EYA1 AJAP1 KCNK2 NEUROD6 TNP1
PTPN20 LGALSL DNPEP LRIG1 PFKFB3 MYH2 PCP4 CDH19 HOOK1 KCNU1 FOS GRB14 CACNA1E PCSK1 SCN10A TBATA NR5A1 ROPN1L DPYSL2 ZBTB16 DLC1 ST6GALNAC5 TEKT2 FBN2
